# CNIH3-AS1

Organism: Homo sapiens
Source: Enrichr library lncHUB lncRNA Co-Expression
Set type: genes whose expression correlates most with the named gene across public RNA-seq samples
Resource: https://amp.pharm.mssm.edu/lnchub/

Genes (100):
ABCD1, ABL2, ACOT7, AEBP1, ANXA5, AP1S2, ARHGEF11, ARHGEF40, BIN3, BMP8B, C10orf90, C1orf216, C8orf48, CALU, CAPN3, CDH19, CDK2, CEP295NL, CHCHD6, CHST11, CNIH3, COPS8, CYTH3, DSTYK, EMP3,
ENTHD1, ETV5, EXTL1, FAM78B, FARP2, FCRLA, FMN1, FNTB, FOXD3, GAL3ST4, GPR137B, HPS4, IGSF11, IGSF3, ITGB3, KIAA1549L, LOXL3, LZTS1, MAGEC2, MC1R, MCAM, MELTF, MFSD12, MIA, MIA-RAB4B,
MIMS1, MITF, MLANA, MOK, NPC1, NRP2, NSG1, OPN1SW, OSTM1, PFKFB4, PIGF, PLEKHO2, PLOD3, PLXNC1, PMEL, POLR3G, POMGNT1, PRAME, PRDM7, PSEN2, RHOQ, S100B, SDC3, SELENON, SERPINE2,
SH3TC2, SHC4, SLC20A1, SLC24A5, SLC35B4, SLC45A2, SNCA, SOX10, SOX13, SRGAP2, SRGAP2C, SRPX, ST3GAL6, STK10, TIMP2, TMEM229B, TRIB2, TRIM51, TRPV2, TTL, TYR, UCN2, VAT1, WIPF1, WIPI1
